# tRNA (guanine) methyltransferase activity (GO:0016423)

Organism: Caenorhabditis elegans
Source: WormEnrichr library GO Molecular Function AutoRIF
Set type: genes linked to the term through PubMed papers that mention both

Genes (33):
mtcu-1 egl-30 sym-3 eftu-2 cmk-1 maf-1 mttu-1 mars-1 mdl-1 mut-7 sfa-1 daf-2 sid-1 gpa-3 egl-8 sym-4 glp-4 alkb-8 hlh-30 mml-1 cal-1 lars-1 fbn-1 hrde-1 rde-1
mrpl-36 vars-1 str-2 unc-54 mxl-2 mtcu-2 mec-8 mafr-1
